microRNA set: CGAGGAG
Species: Mus musculus
Database: miEAA, miRBase Seed family mature

microRNAs (1):
- mmu-miR-151-5p
